negative regulation of G2/M transition of mitotic cell cycle
Candida dubliniensis CD36, Gene Ontology annotations

Any signaling pathway that decreases or inhibits the activity of a cell cycle cyclin-dependent protein kinase to modulate the switch from G2 phase to M phase of the mitotic cell cycle.

Identifier: GO:0010972
Synonyms: negative regulation of mitotic entry
Parent terms: is a regulation of G2/M transition of mitotic cell cycle; is a negative regulation of mitotic cell cycle phase transition; is a negative regulation of cell cycle G2/M phase transition
Regulates: negatively regulates G2/M transition of mitotic cell cycle
Child terms with annotated genes: mitotic G2 cell size control checkpoint signaling (1); mitotic G2/M transition checkpoint (12); mitotic cytokinesis checkpoint signaling (3)
Aspect: biological process
Evidence codes: IEA electronic annotation

Genes annotated directly: acts upstream of or within, IEA (8):
- PPH21 (phosphoprotein phosphatase 2A catalytic subunit)
- HOG1 (mitogen-activated protein kinase)
- TOR1 (phosphatidylinositol kinase-related protein kinase)
- SSK1 (mitogen-activated protein kinase kinase kinase)
- RCK2 (serine/threonine protein kinase)
- CDC14 (phosphoprotein phosphatase)
- CMK2 (calmodulin-dependent protein kinase)
- CDC55 (protein phosphatase 2A regulatory subunit)

Further genes annotated to more specific terms (14):
- BMH1 (14-3-3 family protein)
- CD36_22530 (protein kinase activating protein)
- CD36_60470 (uncharacterized protein)
- CD36_65610 (uncharacterized protein)
- CDC6 (AAA family ATPase)
- DBF2 (serine/threonine-protein kinase)
- DDC1 (Ddc1p)
- GIN4 (protein kinase)
- HTA1 (Hta1p)
- MEC1 (protein kinase)
- MEC3 (Mec3p)
- ORC1 (origin recognition complex subunit 1)
- RAD53 (serine/threonine/tyrosine protein kinase)
- RFC2 (replication factor C subunit 2)
